ethopropazine
Homo sapiens, DSigDB

Evidence: approved drug, ChEMBL activity

Targets (2):
- CBX1 (chromobox 1): Potency 29.9 nM
- EHMT2 (euchromatic histone lysine methyltransferase 2): Potency 5011.9 nM
